Organism: Mus musculus
Source: Alliance of Genome Resources disease annotations
Evidence codes: IEA electronic annotation

Associated genes (1):
- Bet1 (Bet1 golgi vesicular membrane trafficking protein): implicated via orthology, IEA based on BET1 (Hsa)

Disease: congenital muscular dystrophy with rapid progression
A congenital muscular dystrophy characterized by hypotonia and poor feeding apparent in infancy, delayed motor development with poor head control and inability to sit or walk, progressive weakness and lethargy, and respiratory insufficiency that has material basis in homozygous or compound heterozygous mutation in the BET1 gene on chromosome 7q21.
Identifier: DOID:0061202
Synonyms: MDRP
Parent terms: is a congenital muscular dystrophy; is a autosomal recessive disease
